# Weaver syndrome

Organism: Caenorhabditis elegans
Source: Alliance of Genome Resources disease annotations
Evidence codes: IEA electronic annotation

A syndrome that is characterized by prenatal and postnatal overgrowth, accelerated osseous maturation, characteristic craniofacial appearance, and developmental delay and has material basis in heterozygous mutation in the EZH2 gene on chromosome 7q36.

Associated genes (1):
- mes-2 (Histone-lysine N-methyltransferase mes-2): implicated via orthology, IEA based on EZH2 (Hsa), Ezh2 (Mmu)

Identifier: DOID:14731
Synonyms: camptodactyly-overgrowth-unusual facies syndrome; EZH2-RELATED DISORDER; Weaver-like syndrome; Weaver-Smith syndrome; Weaver-Williams syndrome; WSS
Parent terms: is a congenital hypothyroidism; is a autosomal dominant disease; is a Congenital Hand Deformities; is a Multiple Abnormalities; is a Craniofacial Abnormalities
